intrahepatic cholestasis of pregnancy 1
Caenorhabditis elegans, Alliance of Genome Resources disease annotations

An intrahepatic cholestasis of pregnancy characterized by autosomal dominant inheritance that has material basis in mutation in the ATP8B1 gene on chromosome 18q21.

Identifier: DOID:0070228
Synonyms: ICP1; pregnancy related cholestasis 1
Parent terms: is a autosomal dominant disease; is a intrahepatic cholestasis of pregnancy
Evidence codes: IEA electronic annotation

Associated genes (1):
- tat-2 (Phospholipid-transporting ATPase): implicated via orthology, IEA based on ATP8B1 (Hsa)
